# GRK5 (G protein-coupled receptor kinase 5)

Organism: Homo sapiens
Source: KEA3, PhosphoNetworks.rawKSI library
Content: substrates found on protein microarrays (PhosphoNetworks)

Substrates (183):
MRE11, LUZP1, XRCC4, CCDC97, ZHX1, CSTF2T, SERBP1, SMYD2, BMX, MITF, CTTN, TBC1D22A, PRKAR1A, C19orf25, YWHAH, ANKS1A, MIS18BP1, NCOA4, TRIR, NPM1, TRIM26, ZMYM5, SLC4A1AP, ZYX, NANOS1,
ERCC6L, ASAP3, NUDT3, SMPX, HLCS, URI1, TDP2, TRIP10, NIPBL, EIF4ENIF1, KHDRBS2, ZNF830, GLRX2, PPP1R13L, CIAO1, HNRNPK, ZSCAN20, MAGEB1, CSDE1, EIF4A2, ABI2, KCNIP2, ACTL6B, EIF2B5, CCM2,
TSC22D4, RPA2, RBM38, ETV7, NUP107, PCBD1, CCDC25, FIP1L1, MDM2, BCL3, RXRG, DGCR8, AGER, SF3B4, RBM17, GATA3, SNUPN, MAGEA12, ARMC6, ZNF428, LINC00471, HNRNPH3, UBE2B, STIP1, CAMK2A,
CDK9, FAM110D, ZNF280D, MAGEB6, PINX1, SRXN1, MYRF, DSE, SMARCC2, MBNL3, ZCCHC8, LRRFIP1, ENO1, SRRM3, UTP18, TFPT, ZCCHC14, EXOSC1, ZNF250, ANKRD1, FOXN3, CIRBP, SRSF1, RUVBL2, ZBTB44,
TRIM28, RGCC, ETS1, SSBP4, MLX, ZNF34, SRA1, EXOSC3, PRMT8, EIF4B, UBE2A, CHGB, CKM, SNRPE, ZBTB18, ZNF223, CSRP3, PSMA6, CSRP2, TERF2IP, CRIP2, R3HDM2, U2AF1, MEOX1, PHF1,
LIG1, NCBP2, NOC2L, RBM46, DHX29, PQBP1, PPIE, PMS2, POP7, KCNIP1, CSRP1, GPBP1L1, MT-CO1, RBBP5, AGGF1, MAPK12, ASPSCR1, SRF, KHDC4, UBE2I, GNA12, HES1, CSDC2, HSPA2, SARS1,
NCAPG, EIF1AD, SPAG7, LAS1L, SOX5, TIA1, CHEK2, ASCC1, RNF114, PSPC1, ZC3H7A, NUDT21, SNRNP70, HAGH, EIF4A3, ATF6, EIF4H, PRMT6, BFAR, HHAT, RUNX1T1, CHAF1B, DNAJB2, ASAP2, HPCA,
STUB1, TNF, PRDM10, PIR, ZNF784, TPI1, UBXN1, HCLS1
